Myroides profundi: curated Gene Ontology annotations
Source: UniProt-GOA
Evidence codes: EXP inferred from experiment

trimethylamine monooxygenase activity (molecular function, GO:0034899)
- Mptmm (Trimethylamine monooxygenase): enables, EXP PMID:33771875
